GO term: pantothenate kinase activity
Species: Xenopus laevis
Database: Gene Ontology annotations
Description: Catalysis of the reaction: ATP + pantothenate = ADP + D-4'-phosphopantothenate.
Identifier: GO:0004594
Parent terms: is a kinase activity; is a phosphotransferase activity, alcohol group as acceptor
Aspect: molecular function
Evidence codes: IEA electronic annotation

Genes annotated directly: enables, IEA (4):
pank1.L, pank1.S, pank3.S, pank4.S
